# glycerol metabolic process

Organism: Candidozyma auris
Source: Gene Ontology annotations
Aspect: biological process
Evidence codes: IEA electronic annotation

The chemical reactions and pathways involving glycerol, 1,2,3-propanetriol, a sweet, hygroscopic, viscous liquid, widely distributed in nature as a constituent of many lipids.

Genes annotated directly: acts upstream of or within, IEA (4):
- B9J08_001368
- CJI97_001236
- CJI97_001542
- CJI97_004461

Further genes annotated to more specific terms (1):
B9J08_003449

Identifier: GO:0006071
Synonyms: glycerol metabolism
Parent terms: is a carbohydrate metabolic process; is a polyol metabolic process
Child terms with annotated genes: glycerol biosynthetic process (1)
